neurotransmitter transmembrane transporter activity
Drosophila melanogaster, Gene Ontology annotations

Enables the directed movement of a neurotransmitter into, out of or within a cell, or between cells. Neurotransmitters are any chemical substance that is capable of transmitting (or inhibiting the transmission of) a nerve impulse from a neuron to another cell.

Identifier: GO:0005326
Parent terms: is a transmembrane transporter activity
Child terms with annotated genes: acetylcholine transmembrane transporter activity (1); neurotransmitter:sodium symporter activity (11)
Aspect: molecular function
Evidence codes: IBA biological aspect of ancestor; IMP mutant phenotype; ISS sequence or structural similarity; NAS non-traceable author statement

Genes annotated directly (18):
- CG8850 (uncharacterized protein): enables, ISS PMID:17443808
- CG13796 (uncharacterized protein): enables, ISS PMID:17443808
- NAAT1 (Nutrient Amino Acid Transporter 1): enables, ISS PMID:17443808
- CG13793 (uncharacterized protein): enables, ISS PMID:17443808
- CG13795 (uncharacterized protein): enables, ISS PMID:17443808
- Ntl (Neurotransmitter transporter-like): enables, ISS PMID:17443808
- CG1698 (uncharacterized protein): enables, ISS PMID:17443808
- CG31904 (uncharacterized protein): enables, ISS PMID:17443808
- bdg (bedraggled): enables, ISS PMID:17443808
- CG4476 (uncharacterized protein): enables, ISS PMID:17443808
- GlyT (Glycine transporter): enables, ISS PMID:17443808
- CG15279 (uncharacterized protein): enables, ISS PMID:17443808
- mah (mahogany): enables, NAS PMID:28193893
- CG43066 (uncharacterized protein): enables, ISS PMID:17443808
- VGlut (Vesicular glutamate transporter): enables, IMP PMID:15548661; IBA
- CG13794 (uncharacterized protein): enables, ISS PMID:17443808
- CG10804 (uncharacterized protein): enables, ISS PMID:17443808
- List (Lithium-inducible SLC6 transporter): enables, ISS PMID:17443808

Further genes annotated to more specific terms (4):
VAChT, ine, blot, CG33296
